Embryonic Stem Cells
Homo sapiens, Enrichr library PanglaoDB Augmented 2021

Set type: marker genes of a cell type
Resource: https://panglaodb.se/

Genes (176):
NR6A1, GLI2, FSTL1, PTPN14, EPHB4, COL4A2, FBLN1, ZFX, ARHGAP42, POU5F1, KHDC3L, SLC46A2, ANTXR1, FBLIM1, ZIC1, TPBG, FERMT2, ZSCAN10, DNMT3B, ADGRA3, FNBP1L, COL4A1, ITGA4, PTPRF, PRTG,
THY1, TRIM28, FAT1, CDH1, CTNNB1, HOXB5, PROM1, PITX2, BNIP3, PCGF2, DSP, TRIM6, SMAD9, EPHA2, ITGA6, LGR4, PIWIL1, PLS3, TAF8, ENAH, SERPINH1, IL6ST, FKBP10, PML, LMNA,
SH3D19, ALDH7A1, AJUBA, CLDN6, DOCK1, FBXO15, YES1, PIWIL4, EPCAM, PRDM5, ROR1, PECAM1, CD59, DPPA5, SMAD4, SMAD1, SMAD5, TEAD3, IL17RD, NCKAP1, SOX15, LRP4, SH3PXD2B, RND3, CD9,
DPPA3, LAPTM4B, GJA1, GPX8, CTNNA1, GJB4, NXN, ANO6, WWC2, FZD5, FOXD3, SOX2, PTPRG, FZD7, BCL3, CTNND1, COL4A5, GJB1, ERBB2, LAMC1, TENM3, LRP6, MYO10, SHROOM3, LAMB1,
UACA, MDFI, FGF4, FUT4, GNG12, HMGA2, PODXL, SALL4, YAP1, MAGI1, HES1, TSPAN6, COL4A6, ZFP42, PARD3, PUM2, PTPN21, NES, KCNIP3, ESRRB, NANOG, PAWR, NACC1, KITLG, GDF3,
SMARCA1, LYPD6, UTF1, FZD1, MFAP2, LIFR, MYO1B, KLF4, ALPP, RBPMS, TEAD4, LEF1, MYC, TJP1, STAT3, DSG2, HHEX, PTK7, CDK8, ITGB1, SH3BP4, DCBLD2, RBFOX2, SMAD3, SUMO2,
SFRP1, TEX19, SPRY4, GULP1, ABCG2, CRIPTO, DPPA2, L1TD1, GJC1, CD276, FRAS1, SMAD2, RAI14, AMOTL2, LRIG3, PTK2, KIT, PIWIL2, TEAD1, CD24, TEAD2, DPPA4, GAL, MID1, ADGRL2,
NAV2
